inositol phosphate metabolic process
Candidozyma auris, Gene Ontology annotations

The chemical reactions and pathways involving inositol phosphate, 1,2,3,4,5,6-cyclohexanehexol, with one or more phosphate groups attached.

Identifier: GO:0043647
Synonyms: inositol phosphate metabolism
Parent terms: is a organophosphate metabolic process; is a polyol metabolic process
Child terms with annotated genes: inositol phosphate catabolic process (1)
Aspect: biological process
Evidence codes: IEA electronic annotation

Genes annotated directly (1):
- B9J08_001297: acts upstream of or within, IEA

Further genes annotated to more specific terms (1):
B9J08_002554
